Signature: Breast_Cecco09_28genes
Species: Homo sapiens
Database: GeneSigDB
Description: Table 2. Genes common with main breast cancer genes signatures-28 genes common with the intrinsec genes list (Sorlie et al.)
Tissue: Breast
Study organism: Human
Platform: Custom cDNA Array
Source paper: PMID 19930681, Table2-11

Genes (25):
CYB5A, ACAA2, ZNF516, FGFR4, KDELR3, LRBA, TAP1, COL6A3, PSMB10, SELENBP1, TUSC3, CLIP4, CALU, TM9SF2, BMI1, DIP2B, INPP4B, FBP1, H2BC21, SERPINH1, PTMS, ESR1, ACAD11, POSTN, RALGPS1
